Organism: Homo sapiens
Source: Harmonizome dataset PFOCR Pathway Figure Associations 2024
Set type: pathway
Association: protein-pathway associations extracted from figures in published literature
Measurement: association by literature curation

Genes (10):
ADO, AHCY, BHMT, CBS, CTH, GNMT, MTHFR, MTR, PC, PEMT

Set: PMC10137169__F1
One Carbon Metabolism and S-Adenosylmethionine in Non-Alcoholic Fatty Liver Disease Pathogenesis and Subtypes (Pathway Figure Optical Character Recognition, )
Study: PMC10137169
Link: https://pfocr.wikipathways.org/figures/PMC10137169__F1.html
